Organism: Drosophila melanogaster
Source: Gene Ontology annotations
Aspect: biological process
Evidence codes: IBA biological aspect of ancestor; IEA electronic annotation; ISS sequence or structural similarity

Genes annotated directly (2):
- Fpgs1 (Folylpolyglutamate synthase 1): involved in, ISS; IBA; IEA
- Fpgs2 (Folylpolyglutamate synthase 2): involved in, ISS; IBA

GO term: tetrahydrofolylpolyglutamate biosynthetic process
The chemical reactions and pathways resulting in the formation of tetrahydrofolylpolyglutamate, a folate derivative comprising tetrahydrofolate attached to a chain of glutamate residues.
Identifier: GO:0046901
Synonyms: tetrahydrofolate polyglutamylation; tetrahydrofolyl-[Glu](n) biosynthesis; tetrahydrofolyl-[Glu](n) biosynthetic process; tetrahydrofolylpolyglutamate anabolism; tetrahydrofolylpolyglutamate biosynthesis; tetrahydrofolylpolyglutamate formation
Parent terms: is a folic acid-containing compound biosynthetic process; is a tetrahydrofolylpolyglutamate metabolic process
